Organism: Homo sapiens
Source: ChEA3 tissue library, upper GI
Content: genes co-expressed with the factor in samples of this tissue

Co-expressed genes (300):
RP11-508N22.9, IL9RP3, RP3-465N24.5, SPDYE18, FDPSP7, PRSS51, RP11-495P10.10, BMS1P3, AC027682.1, UBE2L2, RP11-55J15.2, TUBA3D, FAM91A3P, TRIM17, RP11-73B2.6, RP11-274B21.13, RNF2P1, DUXAP8, RP11-84A14.6, SPTLC1P1, HPD, CYP4F25P, MED28P7, CATSPERZ, RP11-141C7.5,
RP11-885B4.2, RP11-77K12.5, BMS1P7, TRGV2, AC093724.2, AL450992.6, RP11-69H7.2, CTD-2547E10.6, XXBAC-BPG181B23.6, NUP210P3, RP11-262H14.11, RPL23AP1, UBE2L4, AGAP13P, SIGLEC22P, TSSK1B, AC004381.8, PPP1R2P1, AC096579.13, AC010642.2, WHR1B, RP11-392E22.5, AC010547.9, CTD-2285G11.1, AQP2,
GPR79P, IFITM4P, RP11-23J9.6, RP11-369J21.13, SAA2-SAA4, AC007272.3, SAA4, AP005242.1, GRIFIN, NBPF7P, IGHE, TSSK2, RP11-403I13.9, AC003958.1, KRT41P, TPBGL, KRTAP5-2, DPPA2P4, CLDN34, ACOT6, PDZK1P1, PCBP2P1, RP11-303G3.6, RP11-100G15.12, OR5BK1P,
CH17-478G19.2, NBPF5P, TRBV27, NLRP3P1, XXBAC-BPG32J3.20, TUBA3E, RP3-511B24.5, IGKJ2, ANTXRLP1, MT1DP, CYP4A26P, RP11-15B24.3, RP11-403P17.5, HHATL, ANKRD20A17P, AP002884.2, RP11-58C22.1, HNRNPA1P7, AC018804.6, SNX18P26, CDRT15, PGBD4P3, IGKJ1, ST3GAL1P1, HCG22,
CSPG4P13, OR7E28P, RP11-690I21.3, AC114737.3, RP11-702H23.2, DEFB109B, RP11-1036E20.7, LDHAL6B, C5orf67, RP11-343C2.9, DDIT4L, RP11-404P21.9, AC131097.4, RBMY2CP, RBMY2DP, RP11-119D9.4, ANTXRL, IGHGP, GAPDHS, LDC1P, RP11-236F9.2, RP11-231I13.2, RP11-23J9.7, FAM25BP, RP11-192N10.2,
OR1H1P, PKD1L3, RP11-1221G12.2, RP11-96A1.4, CTD-2575K13.6, OR8T1P, RBMY2BP, MRPS6P2, PARP4P3, MYBPC1, KRT18P7, OOSP1, RP11-157L3.6, RP11-645C24.4, BP-2171C21.2, RNY4P13, LRRC37A15P, RP11-403I13.4, GCSHP3, TMSB4XP6, AC007389.1, TTN, RP13-210D15.9, IGKJ4, TP53TG3D,
CTD-2313N18.7, SFTA3, IFNWP19, ADAM21, OR6E1P, RAB40AL, REG3G, TRGV1, RP11-50E11.2, RP5-1173I20.1, BMS1P21, IMPA1P1, CDRT15P1, RP11-193F5.4, ENPP7P4, CTC-250P20.2, RPL29P23, AC144568.4, FAM90A12, RP11-119F19.4, KRT18P60, RP11-723O4.3, RP11-132M7.2, CALML3, OR5BT1P,
OR52V1P, RP11-402G3.5, RP11-346M5.1, ZNF705EP, RBBP4P2, TRGV3, RP11-848G14.2, SIGLEC6, VWFP1, OR6F1, KRT8P46, CYP2G1P, NUS1P2, AC073464.7, ANKRD18CP, TRGV5, RP11-65N13.6, PFN1P10, UMOD, AC055876.1, RP11-403F21.4, UBE2Q2P11, ULK4P2, KCNK4, TRGV4,
FRG2KP, C3orf85, CEACAM20, RP11-12A20.11, AKR1C8, MYOT, CACNA1S, HMGN2P27, OR5BA1P, KRT37, DRC11L, RP11-402G3.3, FAM238A, SPATA20P1, ORM1, AC068279.3, RP11-106M3.2, CPO, SERTM2, ZP3RP, RP11-506K19.1, EIF4BP2, HSFY2, RP5-1065J22.4, AF001550.9,
MAGEB17, NRN1L, SYT14P1, FAM187B2P, RP11-81A22.5, KRT8P47, SLC6A21P, SLC25A24P1, LILRA3, XX-FW81066F1.2, AC012501.3, AC092835.2, CPSF1P1, UOX, RP11-119J18.1, IGKV1D-33, RP11-551L14.8, CAPN3, RP1-172N19.1, MYH7, CICP4, FGL1, RP13-228J13.10, C3orf80, RNF126P1,
RP13-210D15.4, NDUFV2P1, MAL2, HCG27, HSD3BP5, RNASE2, DPYS, MRPL35P3, YTHDF3, CTD-2007N20.1, IGKV3OR2-268, IGKJ3, AL365273.1, GOLGA8M, CLCA3P, RP11-440I14.4, UHRF2P1, MT1CP, RPL23AP51, RBMY2AP, RP11-346J10.2, FAM25C, PRAC2, VENTXP6, CSPG4P5,
BPIFB9P, CYP27B1, FAM25G, CYP4F23P, AC130709.1, CRP, PRR13P1, RP11-27I1.4, RP1-172H20.4, ACTG1P10, AC098826.5, GS1-259H13.13, RP11-613H2.1, RP11-123K3.4, AC243587.1, HMGN2P5, MALL, OR2C3, HMGN2P36, BLID, RP11-343C2.7, RP11-454P7.3, GKN3P, PPP1R2, FAM25A

Transcription factor: ZBTB32 (zinc finger and BTB domain containing 32)
